# tDNA binding

Organism: Candida dubliniensis CD36
Source: Gene Ontology annotations
Aspect: molecular function
Evidence codes: IEA electronic annotation

Binding to DNA sequences encoding transfer RNA.

Genes annotated directly (1):
- CD36_10240 (transcription factor TFIIIC subunit): enables, IEA

Identifier: GO:0071443
Parent terms: is a sequence-specific double-stranded DNA binding
